Srsf5 (serine and arginine-rich splicing factor 5)
Mus musculus, RegNetwork

Targets (2):
- C1qbp (complement component 1, q subcomponent binding protein)
- Srpk1 (serine/arginine-rich protein specific kinase 1)
